Pathway: xanthine and xanthosine salvage
Species: Saccharomyces cerevisiae
Database: YeastCyc, ConsensusPathDB

Genes (2):
XPT1 PNP1
